Organism: Danio rerio
Source: Alliance of Genome Resources disease annotations
Evidence codes: IEA electronic annotation

Associated genes (1):
- clpb (ClpB family mitochondrial disaggregase): implicated via orthology, IEA based on CLPB (Hsa)

Disease: 3-methylglutaconic aciduria type 7a
A 3-methylglutaconic aciduria that is characterized primarily by increased levels of 3-methylglutaconic acid (3-MGA) associated with variable neurologic deficits and neutropenia and that has material basis in heterozygous dominant-negative mutation in the CLPB gene on chromosome 11q13.4.
Identifier: DOID:0081133
Synonyms: 3-methylglutaconic aciduria, type VIIA; 3-methylglutaconic aciduria type VIIA, autosomal dominant; MGCA7A
Parent terms: is a autosomal dominant disease; is a 3-methylglutaconic aciduria type 7
